Organism: Mus musculus
Source: DIANA-TarBase v9

Targets supported by HITS-CLIP (34):
Ano6 Ap2b1 Arid2 Atp1a1 Aurka Borcs8 Bub3 Cox8a Dis3l Dnajc16 Ikzf4 Il2ra Limk2 Map3k7 Mast4 Men1 Myb Myh9 Osgin2 Otud4 Pak2 Pcca Pcyt1b Poldip3 Prelid3b
Rac1 Rasgrp1 Rsl1d1 Scd2 Setx Sp3 Tnrc6a Trio Zkscan1

Targets supported by HITS-CLIP, Microarrays (1):
Lif

Targets supported by Luciferase Reporter Assay (1):
- Vegfa (vascular endothelial growth factor A)

Targets supported by Microarrays (699):
1700013H16Rik, 1700019A02Rik, 1700048O20Rik, 3830403N18Rik, 4933427D06Rik, 8030474K03Rik, 9030612E09Rik, A4galt, A830018L16Rik, Aard, Abcd1, Abcg1, Abtb3, Acacb, Ackr5, Acp3, Acp7, Actl9, Adam22, Adam34l, Adamts14, Adgrb3, Adgre5, Adgrg6, Adtrp,
Afap1l2, Aif1l, Aldh1a2, Aloxe3, Amn1, Ank, Ankrd34b, Ankrd45, Ap3b2, Apobec2, Apod, Aqp3, Arf3, Arg2, Arhgap42, Armcx2, Aspa, Asz1, Atg101, Atg16l2, Atp10a, Atp2b4, Atp8b2, AU015836, Avpi1,
AW551984, B3gnt6, B4galnt3, B4galt5, Bag3, Bak1, BC048679, BC061237, Bcat1, Bche, Bex1, Bex4, Bhlhe41, Bicd1, C1ql1, C2cd5, C8b, Ca12, Ca13, Ca5b, Cabp7, Cacnb3, Calcoco2, Calhm5, Camk2b,
Capza3, Cbln3, Cbr1, Ccdc152, Ccdc182, Ccdc28a, Ccdc85a, Ccnb1ip1, Cd164l2, Cd200, Cd3e, Cdc14a, Cdh3, Cdhr1, Cdyl, Ceacam20, Ceacam9, Cecr2, Cela3a, Cerk, Cfap107, Cfap47, Cfp, Chdh, Chit1,
Chst10, Chst2, Chst8, Ckb, Clcn5, Cldn16, Cldn3, Clec2g, Clec2i, Cmas, Cnih2, Cnksr2, Col9a2, Colgalt2, Copz1, Copz2, Coro2b, Cox7a1, Coxfa4l3, Cpne5, Cpsf4l, Cpvl, Crabp1, Creg1, Crip1,
Crisp1, Crispld2, Crnn, Crtac1, Crygd, Csrnp2, Cst7, Ct55, Cxcl14, Cyp1b1, Cyp2b23, Cyp2r1, Cypt2, D630039A03Rik, D7Ertd443e, Dazl, Dcaf12l1, Ddhd1, Ddr2, Ddx4, Defb15, Defb42, Diras2, Dlg5, Dmrtc1b,
Dnajb13, Dnajc5g, Dnd1, Dner, Dock11, Dock3, Dpep3, Dppa3, Dpysl2, Dpysl3, Dpysl4, Drc11, Drp2, Dusp16, Dusp9, Dynlrb1, Eda, Efhc2, Egfl6, Ehhadh, Elf3, Elf4, Elk1, Elobl, Enpp4,
Eola1, Epb41l3, Epb41l4b, Eps8l2, Erbb3, Ero1a, Ets2, Ezhip, Fabp7, Fam120c, Fam222a, Fam81a, Fancd2os, Fat2, Fbln5, Fbxo27, Fez1, Ffar1, Fgf1, Fgf13, Fgf15, Fgfr2, Fhl1, Fkbp6, Fmr1nb,
Folr1, Foxr1, Fsip1, Fthl17f, Fundc1, Fut2b, G6pdx, Gabarapl1, Gabre, Gadd45b, Gal3st3, Gap43, Garem2, Gata2, Gatm, Gbgt1, Gca, Gcm1, Gemin8, Ggt7, Gjb3, Glis2, Glis3, Glra1, Glrx,
Gltp, Gm4884, Gm49339, Gm5592, Gm773, Gm9, Gm9920, Gng3, Gnpnat1, Gpat3, Gpc3, Gpd1, Gpr162, Grb10, Grhl3, Grik4, Grm4, Gstm1, Gstm5, Gucy1a2, Gucy2c, Gyg1, H2-Ab1, H2ac1, Hadh,
Hdhd5, Hebp1, Hesx1, Hey1, Hhip, Hip1, Hmcn2, Hmgcl, Hmgn3, Hmgn5, Hnmt, Hormad2, Hoxc12, Hpgd, Htr5b, Htra1, Icam1, Ier3, Igf2r, Igfbp7, Igfbpl1, Igll1, Il13ra1, Il17d, Il17rb,
Il6ra, Ins2, Ints6l, Ipo4, Irak2, Isl2, Itgb3, Itpka, Kank4, Kazald1, Kcnc4, Kcnd1, Kcnk1, Kcnk5, Khdc1a, Klhl13, Klhl22, Klk11, Klk7, Klrg1, Kng1, Kng2, Krt16, Krtdap, Kyat1,
Lax1, Lce1i, Lce3c, Ldhb, Ldoc1, Letmd1, Lfng, Lgals1, Lgals9, Lgi2, Lhpp, Lipk, Lix1, Lmo7, Lonrf2, Lpl, Lrig1, Lrp10, Lrrc15, Lrrc34, Lrrc55, Lrrn4, Ly6f, Ly6k, Lyst,
Magea13, Magea14, Magea4, Magea6, Mageb4, Maged1, Maged2, Magohb, Maoa, Map3k15, Map6, Map7d2, Mbp, Me1, Med12l, Med21, Meis2, Mep1b, Mfsd2a, Micu2, Mlph, Mmrn2, Mobp, Mogat2, Mok,
Morc4, Morn2, Mpc1, Mpp1, Mpped1, Mras, Mrps35, Ms4a6d, Msc, Msra, Msrb2, Mt2, Mtm1, Mtr, Myl4, Myl7, Mylpf, Myod1, Mzb1, Naaa, Nanos3, Nckap1l, Ncmap, Ndn, Ndrg2,
Nedd8, Nell2, Neto2, Neurl1b, Nfix, Ngfr, Ninj1, Nipal2, Nkain4, Nkrf, Nlgn2, Nlrp4a, Nlrp4c, Nlrp9b, Nmrk1, Nnmt, Notum, Nova1, Npsr1, Nr1d2, Nrp2, Nrsn1, Nup62cl, Nxf3, Nxf7,
Nxt2, Oas1a, Obox6, Oplah, Or10a2, Or10am5, Or10h28, Or12d12, Or12j2, Or13a25, Or2l13, Or2v2, Or4a76, Or51f1, Or56a5, Or5w22, Or6c66b, Or6z6, Or6z7, Or8b44, Or9s23, Otud1, Otud6a, Oxct2a, Oxnad1,
P2rx4, Parp11, Parp12, Pasd1, Pate1, Pax6, Pbdc1, Pbk, Pcsk1, Pdcd4, Pdgfd, Pecam1, Penk, Phf19, Phka1, Pierce1, Pim1, Pitx2, Pja1, Pla2g4e, Pla2g7, Plaat3, Plcd1, Plch1, Pld1,
Plekha5, Plekhg4, Plk3, Plppr1, Pls3, Plxnd1, Pnck, Pnkd, Pnma5, Porcn, Pou4f1, Ppp2r2c, Ppp6r2, Praf2, Prag1, Pramel19, Pramel20, Pramel6, Pramel7, Prdm14, Prickle2, Prps1, Prps2, Prrg1, Prss52,
Prss58, Prxl2a, Ptges2, Ptgs1, Ptms, Ptpn20, Ptpn6, Ptpre, Ptprj, Ptpru, Pygl, Qrfp, Rab33a, Rab3b, Ralgds, Rap2c, Rasgef1a, Rassf4, Rassf5, Rassf8, Rb1, Rbp1, Rdh16, Rec114, Rec8,
Rflna, Rgcc, Rhobtb3, Rhof, Rhox1, Rhox13, Rhox6, Rhox7a, Rhox8, Rhox9, Rimbp2, Rnaseh2b, Rnf182, Rnf213, Rnpep, Rpl10l, Rpl39l, Rpp25, Rps4l, Rps6ka3, Rps6ka6, Rps6kl1, Rragb, Rragd, Rsph9,
Rundc3a, Saa2, Saa3, Saa4, Samt2b, Satb2, Sbk2, Scmh1, Scml2, Scml4, Selenoi, Selenow, Sema3c, Sema5a, Septin6, Serpina9, Serpinb9b, Serpine1, Serpinf1, Sesn3, Sfmbt1, Sfmbt2, Sgo2b, Sh3bgrl, Sh3bp1,
She, Sik1, Sirpa, Six1, Slain1, Slamf6, Slc10a6, Slc13a5, Slc15a1, Slc16a14, Slc22a4, Slc24a5, Slc25a20, Slc25a31, Slc25a43, Slc2a13, Slc37a2, Slc39a2, Slc46a3, Slc4a5, Slc4a8, Slc7a9, Slc8b1, Slco4c1, Slfn3,
Slit2, Smad6, Smarca5, Smc1b, Smdt1, Smgc, Smoc1, Smpx, Sncg, Sod2, Sohlh2, Spa17, Spdye4b, Spic, Spopfm2, Spryd7, Sptbn2, Sstr5, St6galnac1, St8sia1, St8sia6, Stard10, Stard13, Stard8, Stat4,
Steap3, Stk31, Stk38l, Stra8, Syce1, Sycp1, Syn1, Syt9, Taar4, Taf9b, Tafa5, Tagln3, Tamalin, Tango2, Tas2r113, Tas2r135, Tas2r136, Tbc1d25, Tbx4, Tceal8, Tcl1, Tcl1b2, Tcp11, Tcstv4, Tdpoz1,
Tdpoz3, Tex101, Tex11, Tex19.1, Tfap2c, Tfcp2l1, Tfdp2, Tfe3, Tff2, Them6, Thsd4, Tifab, Timm17b, Timm8a1, Timm8a2, Timp1, Timp4, Tktl1, Tle6, Tm7sf3, Tmem121, Tmem184b, Tmem185a, Tmem252, Tmem92,
Tnfrsf21, Tnn, Tpbpa, Triml1, Trmt2b, Tspan14, Tspan7, Tspan9, Tspo2, Tst, Ttc5, Ttll13, Ttyh2, Tubb3, Ube2a, Ube2l6, Ubqln2, Ucp2, Ung, Urgcp, Usp17la, Usp17lb, Usp17ld, Usp2, Usp26,
Vgll4, Vim, Vma21, Vmn1r48, Wdr44, Wdr45, Wls, Wnt7b, Wwc2, Xlr, Yipf6, Zc3hav1, Zdhhc9, Zfp185, Zfp275, Zfp300, Zfp352, Zfp42, Zfp449, Zfpm1, Zic2, Zmym3, Zw10, Zyg11a

microRNA: mmu-miR-205-5p
